Organism: Mus musculus
Source: miEAA, miRWalk GO mature

microRNAs (12):
- mmu-miR-20a-5p
- mmu-miR-24-3p
- mmu-miR-136-5p
- mmu-miR-26a-5p
- mmu-miR-124-3p
- mmu-miR-16-5p
- mmu-miR-15a-5p
- mmu-miR-181a-5p
- mmu-miR-135a-5p
- mmu-miR-34b-5p
- mmu-miR-541-5p
- mmu-miR-17-5p

microRNA set: GO0016322 neuron remodeling
